Organism: Homo sapiens
Source: Probes & Drugs

Targets (31):
- SLK (STE20 like kinase): biochemical pActivity 5.35
- MAP4K4 (mitogen-activated protein kinase kinase kinase kinase 4): biochemical pActivity 6.45
- TAOK1 (TAO kinase 1): biochemical pActivity 6.0
- CLK4 (CDC like kinase 4): biochemical pActivity 5.4
- MAP4K5 (mitogen-activated protein kinase kinase kinase kinase 5): biochemical pActivity 5.75
- MAPK1 (mitogen-activated protein kinase 1): biochemical pActivity 5.6
- CDC42BPA (CDC42 binding protein kinase alpha): biochemical pActivity 5.5
- CSNK1A1 (casein kinase 1 alpha 1): biochemical pActivity 6.35
- MAP3K20 (mitogen-activated protein kinase kinase kinase 20): biochemical pActivity 5.8
- AKT2 (AKT serine/threonine kinase 2): biochemical pActivity 5.1
- ERBB4 (erb-b2 receptor tyrosine kinase 4): biochemical pActivity 5.6
- FRK (fyn related Src family tyrosine kinase): biochemical pActivity 6.4
- GSK3A (glycogen synthase kinase 3 alpha): biochemical pActivity 5.5
- MAPK13 (mitogen-activated protein kinase 13): biochemical pActivity 5.4
- CSNK1D (casein kinase 1 delta): biochemical pActivity 8.15
- GSK3B (glycogen synthase kinase 3 beta): biochemical pActivity 5.75
- CSNK1G3 (casein kinase 1 gamma 3): biochemical pActivity 7.1
- HIPK4 (homeodomain interacting protein kinase 4): biochemical pActivity 5.6
- MINK1 (misshapen like kinase 1): biochemical pActivity 6.1
- PRKD2 (protein kinase D2): biochemical pActivity 6.3
- CSNK1G2 (casein kinase 1 gamma 2): biochemical pActivity 6.45
- FLT4 (fms related receptor tyrosine kinase 4): biochemical pActivity 5.5
- MAP4K2 (mitogen-activated protein kinase kinase kinase kinase 2): biochemical pActivity 5.5
- MAPK9 (mitogen-activated protein kinase 9): biochemical pActivity 7.3
- LYN (LYN proto-oncogene, Src family tyrosine kinase): biochemical pActivity 5.9
- DYRK1A (dual specificity tyrosine phosphorylation regulated kinase 1A): biochemical pActivity 5.2
- PRKD3 (protein kinase D3): biochemical pActivity 6.75
- LCK (LCK proto-oncogene, Src family tyrosine kinase): biochemical pActivity 6.7
- FLT3 (fms related receptor tyrosine kinase 3): biochemical pActivity 6.2
- MAPK8 (mitogen-activated protein kinase 8): biochemical pActivity 6.7
- CSNK1G1 (casein kinase 1 gamma 1): biochemical pActivity 5.95

Compound: PD085903
